Organism: Pseudomonas aeruginosa PAO1
Source: Gene Ontology annotations
Aspect: biological process
Evidence codes: IMP mutant phenotype

Genes annotated directly (1):
- rsaL (regulatory protein RsaL): involved in, IMP PMID:19878323

GO term: negative regulation of elastin catabolic process
Any process that decreases the rate, frequency or extent of elastin catabolism, the chemical reactions and pathways resulting in the breakdown of elastin.
Identifier: GO:0060311
Synonyms: down-regulation of elastin catabolic process; negative regulation of elastin breakdown; negative regulation of elastin catabolism; negative regulation of elastin degradation
Parent terms: is a negative regulation of protein catabolic process; is a regulation of elastin catabolic process; is a negative regulation of glycoprotein metabolic process
Regulates: negatively regulates elastin catabolic process
